Gene set: SNU475
Species: Homo sapiens
Database: Harmonizome dataset CCLE Cell Line Gene CNV Profiles
Set type: cell line
Association: gene-cell line associations by copy number variation of gene across cell lines
Measurement: copy number variation by microarray

High copy number (263):
OR8H2, OR8I2, CKMT1A, OR5J2, DIP2A, FAM86C2P, OR5W2, TRIM51, OR5I1, OR10AG1, OR7E5P, OR5F1, OR5AS1, OR8H3, OR8K5, OR8J3, MRGPRX1, TBC1D10C, PPP1CA, CARNS1, TMEM134, CORO1B, RPS6KB2, PTPRCAP, CABP4,
GPR152, ZNF815P, LOC100130987, GRK2, ANKRD13D, POLD4, SSH3, CLCF1, RAD9A, KDM2A, MIR4466, ALDH3B2, ACY3, MRPL19, ARHGAP11A, SYT10, ARID1B, ALG10, SLC6A13, MMP23A, OR4C11, OR4C6, OR4S2, ETFBKMT, AMN1,
DENND5B-AS1, FRMPD4, OR4P4, S1PR3, DENND5B, C11orf24, KMT5B, SINHCAF, FLJ13224, OR5L2, OR5D13, OR5L1, OR5D14, OR5D18, NUDT8, LRP5, GLOD4, TBX10, DOC2GP, DDX11, DDX11-AS1, OR5D16, CDK2AP2, CABP2, PITPNM1,
AIP, NDUFV1, GSTP1, RHD, ESPNP, UNC93B1, MIR4691, ALDH3B1, NDUFS8, TCIRG1, PPP6R3, CDK11A, CDK11B, SLC35E2A, CHKA, BBS1, GAL, CHRNA7, YWHAH, YWHAH-AS1, TESMIN, CT45A2, GJD4, LINC00838, DPP3,
NRP1, LYZL2, ITGB1, MAP3K8, APBB1IP, FAM238B, FAM238A, PDSS1, PTF1A, GAD2, MSRB2, RAB18, ZEB1-AS1, PISD, FZD8, MIR4683, KIF5B, ARL5B, NSUN6, LOC100130992, EBLN1, MTPAP, MYO3A, YME1L1, MASTL,
JCAD, LRRC37A6P, ACBD5, SPTBN2, LOC100499489, SPAG6, PTCHD3, PRR14L, DNAJC1, ARMC3, SFI1, DEPDC5, CT45A1, MIR604, PTCHD3P1, MIR4675, USP20, ABI1, MIR603, SLC39A12-AS1, SLC39A12, COMMD3, MIR1915HG, MIR1915, ARHGAP12,
SKIDA1, GPR158-AS1, LYZL1, MIR938, ANKRD26, OTUD1, NEBL-AS1, ZNF438, ARHGAP21, RPP38, RPP38-DT, COMMD3-BMI1, BMI1, CACNB2, ECHDC3, PRTFDC1, CREM, THNSL1, ENKUR, USP6NL, CPT1A, CT45A3, PPIAP30, TOP6BL, C10orf67,
OLAH, ACBD7, MKX, LOC283070, LINC00710, SFTA1P, CAMK1D, MINDY3, MIR4480, PKIB, CELF2-AS2, NEBL, UPF2, MCM10, SLC2A9, PHYH, UCMA, ZEB1, PLXDC2, EPC1, FAM171A1, CUL2, NMT2, ODAD2, MLLT10,
NUDT5, PROSER2-AS1, PROSER2, CCDC3, ITGA8, MPP7, CELF2, MIR1265, CDNF, SUV39H2, HSPA14, OPTN, CUBN, BAMBI, LINC00837, SV2C, PRPF18, BEND7, CDC123, WAC-AS1, CCND1, FGF19, LTO1, RSU1, TUBB8,
SEPHS1, PIP4K2A, WAC, MRPL21, ST8SIA6-AS1, KLF6, TRDMT1, DCLRE1C, LINC00700, FAM107B, PARD3, LINC00200, HACD1, SFMBT2, PRKCQ-AS1, FRMD4A, PRKCQ, VIM, PITRM1-AS1, MIR3138, PITRM1, WDR37, DIP2C-AS1, MIR5699, IDI2-AS1,
IDI1, ITIH5, IDI2, GTPBP4, ITIH2, KIN, ATP5F1C, TAF3, GATA3-AS1, GATA3, DAP3, MSTO2P, ST8SIA6

Low copy number (515):
AR, AK4, SEC14L1P1, HSD17B12, C11orf96, ACCS, EXT2, ACCSL, SYT13, TP53I11, MIR548T, LOC100507205, HNRNPKP3, HP, API5, ALX4, HPR, TTC17, ALKBH3-AS1, MIR129-2, MIR670, ALKBH3, SGIP1, LOC221122, GPR143,
OR4C15, OR4C16, OR4A15, OR4A16, NEK11, TSPAN18, KRT85, CD82, TRIM51HP, CTRB1, NCKAP1, PEX16, LARGE2, MAPK8IP1, FREY1, SLC35C1, CRY2, LINC02716, LOC100507384, LINC00937, LINC00664, RNU5F-1, PRDM11, ARHGAP1, MIR4688,
DGKZ, CHRM4, MDK, CREB3L1, MIR3160-1, ATG13, MIR3160-2, AXIN1, LINC01060, HARBI1, PDXDC1, CNTN3, ZDHHC14, IQSEC1, SLC7A5P2, SMG1P3, NPIPB3, LOC100190986, CWC27, CHST1, NAA15, SLTM, AMBRA1, SEMA3E, DEFB134,
TRIM48, ARHGAP11B, LOC100288637, ZNF43, PHF21A, FGF13, LINC00208, PPP1R3B, MIR4660, ERI1, SLC35G5, TDH, OCLN, ZNF726, HAVCR1P1, ZNF208, ZNF98, ZNF729, ZNF676, CLDN23, MIR124-1HG, MIR597, MIR124-1, DEFA5, DEFB135,
NEIL2, ZNF681, ZNF492, GOLGA2P9, DEFA3, MIR598, MIR1322, LINC01098, ZNF493, ZNF254, SHISA9, LOC100287015, MIR4659A, MIR4659B, DEFB136, ZNF724, RPSA2, ZNF91, GS1-24F4.2, FAM167A-AS1, SOX7, ZNF708, ZNF430, GATA4, FAM86B3P,
DEFA4, AGPAT5, UTP18, CTSB, DEFB1, ZNF728, C8orf74, MTMR9, ZNF738, ZNF85, ZNF714, ZNF431, PRAG1, MFHAS1, TNKS, ZNF99, TMEM63A, LOC157273, DEFA6, PSMG4, ZNF675, PRKCZ, MBTD1, SLC6A10P, XKR5,
DEFA10P, PRSS55, PINX1, CHCT1, APPBP2, PPP1R2, FDFT1, BLK, OR4C13, OR4C12, DHX40, FLJ46066, MCCC1, B3GNT5, LAMP3, TBL1X, SNHG33, ATP11B, MAGEF1, OR2L13, DVL3, ABCC5-AS1, HTR3D, ABCF3, EIF2B5,
HTR3E, MIR4737, HEATR6, SCARNA20, LRRC4C, BCL7C, MIR762, FBXL19-AS1, CTF1, HSD3B7, STX1B, MIR4519, ORAI3, FBXL19, SETD1A, STX4, GRM8, CAMK2N2, EIF4G1, PSMD2, SNORD66, THPO, CHRD, CLCN2, POLR2H,
FAM131A, EPHB3, USP32, HRG, FAT1, TNK2, ALG3, MIR1224, VWA5B2, ABCC5, PARL, HTR3C, RNFT1, CA4, WFDC21P, ZNF429, LOC653653, RPS6KB1, MAP6D1, PPM1D, ULK4, OPA1-AS1, OPA1, TUBD1, EHHADH-AS1,
C3orf70, CLUHP3, ZNF646, ZNF668, MIR4797, DLG1-AS1, MGC2889, PLAAT1, TTC14, ATP13A3, GP5, ATP13A3-DT, HES1, LINC00887, LOC647323, DPPA2P3, CRYGS, TBCCD1, AHSG, FETUB, LOC253573, ZNF257, DCUN1D1, MIR4729, COX11,
LSG1, FAM43A, SENP5, GDPD1, SLC51A, PCTP, TMEM100, HLF, MMD, TFRC, AP2M1, KLHL24, TBC1D3P1-DHX40P1, ATP13A5, BDH1, ADIPOQ, ADIPOQ-AS1, EHHADH, AHSP, ZNF843, COX6A2, YBX3P1, PYDC1, PRSS53, VKORC1,
RNF168, UBXN7, SMCO1, NRROS, WDR53, CEP19, PIGX, FBXO45, SOX2, SNORA81, SNORA4, MIR1248, SNORD2, SNORA63, RFC4, EIF4A2, CCDC39, LRRC15, CPN2, NMRAL2P, MCF2L2, DLG1, LOC100134317, SMG8, IGF2BP2-AS1,
RPL35A, DRC9, LMLN, ANKRD18DP, ECE2, ZDHHC19, KIF2B, DEFA1, DEFA1B, DEFT1P2, DEFT1P, LINC02089, FYTTD1, MIR922, PCYT1A, ARMC5, ITGAD, SLC5A2, TGFB1I1, ITGAX, XKR6, BCKDK, TM4SF19-DYNLT2B, TM4SF19, DYNLT2B,
PYCARD, TRIM72, PAK2, ZNF629, MTVR2, MIR3614, LOC340357, TOM1L1, TRA2B, DNAJB11, SENP2, MIR301A, PRR11, YPEL2, LOC100507391, LINC00885, COIL, VPS8, RPL39L, RTP4, ANGPT2, LOC220729, SCPEP1, RUSF1, ITGAM,
FUS, PRSS8, KAT8, PRSS36, LOC730183, SNORA30, FBRS, LOC100862671, SRCAP, DGKE, TRIM25, NOG, LINC00665, LOC100131635, RTP2, SST, MIR454, SKA2, DNAJC19, IGF2BP2, LRCH3, RNF126P1, AKAP1, STXBP4, ZNF267,
RTP1, MASP1, ZNF764, DCTPP1, ZNF771, RUBCN, C17orf67, KRABD5, RP1L1, PHKG2, CFAP119, RNF40, ADAMTS17, MTMR4, SEPTIN4, KNG1, PEX5L, TMEM41A, BCL6, FXR1, PPM1E, ACAP2, TMEM207, YEATS2, ZNF688,
ZNF689, ZNF785, SEPHS2, TBC1D10B, MYL11, SEPTIN1, MIR4518, ZNF48, ZNF747, MIR944, GMNC, SNAR-I, ITGA9, PRR14, IGSF3, CUEDC1, ETV5, RAD51C, LOC613037, GDPD3, MAPK3, TMEM44-AS1, CLDN16, CLDN1, ANKFN1,
CD2BP2, ZNF768, ITGAL, ZBTB11-AS1, PDCL3P4, TRMT10C, PCNP, ARB2BP, ZBTB11, SOX2-OT, OR4D1, MSX2P1, TP63, MIR142, MIR4736, LILRA6, DGKG, MIR21, TPRG1-AS2, OSTN, CORO1A, YPEL3, TMEM44, KLHL6, FIMP1,
ALDOA, TLCD3B, TBX6, PPP4C, SRSF1, VEZF1, DYNLL2, CEP97, RPL24, OR4D2, SUPT4H1, TSPOAP1-AS1, MELTF-AS1, MELTF, LPP-AS2, FLJ42393, MRPS23, CD19, NFATC2IP, MIR4517, RABEP2, LAT, SPNS1, TEX14, TRIM37,
SH2B1, LOC100289092, ATP2A1, PYDC2, P3H2, MCPH1, ZG16, KIF22, PRRT2, MAZ, C16orf54, CDIPT, MVP, PAGR1, CDIPTOSP, SEZ6L2, ASPHD1, KCTD13, TMEM219, IMPG2, XXYLT1, SENP7, LPO, HSF5, MKS1,
EPX, IPO8, RRN3P2, CCDC50, TUFM, MIR4721, ATXN2L, SMG1P5, UTS2B, NXPE3, HIRIP3, OTOAP1, LINC00941, LOC641367, ZNF100
